PMC10536053__F3
Homo sapiens, Harmonizome dataset PFOCR Pathway Figure Associations 2024

Targeting DNA Damage Repair and Immune Checkpoint Proteins for Optimizing the Treatment of Endometrial Cancer (Pathway Figure Optical Character Recognition, )

Study: PMC10536053
Link: https://pfocr.wikipathways.org/figures/PMC10536053__F3.html
Set type: pathway
Association: protein-pathway associations extracted from figures in published literature
Measurement: association by literature curation

Genes (9):
- BLM (BLM RecQ like helicase)
- DNA2 (DNA replication helicase/nuclease 2)
- ERCC1 (ERCC excision repair 1, endonuclease non-catalytic subunit)
- EXO1 (exonuclease 1)
- LIG4 (DNA ligase 4)
- PAXX (PAXX non-homologous end joining factor)
- POLE (DNA polymerase epsilon, catalytic subunit)
- RAD52 (RAD52 DNA repair protein)
- XRCC4 (X-ray repair cross complementing 4)
